Organism: Homo sapiens
Source: Harmonizome dataset WikiPathways Pathways 2024
Set type: pathway
Association: protein-pathway associations from curated pathways
Measurement: association by literature curation

Genes (20):
- PEX7 (peroxisomal biogenesis factor 7)
- DHRS7B (dehydrogenase/reductase 7B)
- PEX16 (peroxisomal biogenesis factor 16)
- FAR2 (fatty acyl-CoA reductase 2)
- PEX19 (peroxisomal biogenesis factor 19)
- PEX5L (peroxisomal biogenesis factor 5 like)
- PEDS1 (plasmanylethanolamine desaturase 1)
- LPIN3 (lipin 3)
- CEPT1 (choline/ethanolamine phosphotransferase 1)
- PEX1 (peroxisomal biogenesis factor 1)
- PEX3 (peroxisomal biogenesis factor 3)
- UGT8 (UDP glycosyltransferase 8)
- LPCAT1 (lysophosphatidylcholine acyltransferase 1)
- GAL3ST1 (galactose-3-O-sulfotransferase 1)
- FAR1 (fatty acyl-CoA reductase 1)
- LPIN1 (lipin 1)
- AGPS (alkylglycerone phosphate synthase)
- ARSA (arylsulfatase A)
- GNPAT (glyceronephosphate O-acyltransferase)
- LPIN2 (lipin 2)

Gene set: Ether lipid biosynthesis
Link: https://www.wikipathways.org/pathways/WP5275.html
